# FOXA2 (forkhead box A2) (part 4 of 11)

Organism: Homo sapiens
Source: UniBind robust binding sites
Method: ChIP-seq peaks with a well-placed motif match, within 1000 bases of a transcription start site; from most of the collection's experiments

Genes with a site, most supported first, continued:
GFOD2, AC020978.5, RNU6-1262P, RNA5SP429, NFAT5, MIR1538, HYDIN, AC009054.2, BCO1, HSDL1, DNAAF1, MIR6774, AC092120.1, ENSG00000263300, SGSM2, MIR1253, hsa-mir-1253, AC087500.2, KRABD2, MYOCD-AS1, HS3ST3B1, TEKT3, ENSG00000243686, MIR1288, SLC5A10,
B9D1, WSB1, MIR4522, AC005697.3, AC079336.4, ENSG00000279781, ENSG00000263435, CCL3, ENSG00000275839, AC243571.2, DDX52, THRA, TOP2A, CCR7, KRT223P, KRTAP3-1, KRTAP4-6, JUP, PSMC3IP, AC067852.5, RNU6-287P, AARSD1, RND2, ENSG00000288909, CD300LG,
AC015936.2, MIR6784, AC002558.2, ENSG00000264920, AC018521.2, TOB1, TOB1-AS1, HLF, MSI2, HEATR6, PPM1D, AC008026.3, ENSG00000272006, RNU6-928P, LINC00469, SLC16A5, CDK3, AANAT, ENSG00000279692, USP14, LINC01895, DLGAP1-AS6, ARHGAP28, AP001033.2, NAPG,
AC106037.3, MIR1-2, LOC124904294, ENSG00000266984, MIR4743, AC027584.1, TXNL1, AC010776.2, ZCCHC2, SERPINB2, AC096708.3, LINC01909, TSHZ1, WDR18, UQCR11, ENSG00000267059, ENSG00000280239, AC011511.3, AC011472.3, EPOR, MRI1, CYP4F12, CRTC1, AC092329.4, RPSA2,
RPL9P32, DPY19L3-DT, ZFP14, ENSG00000266973, ZNF566, ZNF573, ENSG00000267422, PLEKHG2, TIMM50, ENSG00000187534, AC005614.1, ENSG00000269749, SERTAD3, SNRPA, ACTMAP, AC008537.4, EGLN2, TMEM91, ENSG00000239736, ZNF223, ENSG00000267188, ZNF229, FOSB, MEIS3, MED25,
MIR8074, ZNF610, ZNF83, ZNF765, SEPTIN7P8, TMEM86B, ZNF814, RNU6-1337P, EFR3B, ENSG00000289567, DPY30, ENSG00000288937, RMDN2, THUMPD2, LINC01914, FBXO11, LOC100506235, NRXN1, EML6, ENSG00000289529, FAM161A, ENSG00000289247, AC107081.4, ENSG00000289943, ENSG00000288932,
ANXA4, ATP6V1B1, ENSG00000204872, ENSG00000287250, SLC4A5, RTKN, HK2, IMMT, AC009309.1, ZNF892, ENSG00000289370, ENSG00000235734, RPL31, ENSG00000288948, ENSG00000289167, IL1R1, ENSG00000213295, ST6GAL2, SEPTIN10, ENSG00000233707, STEAP3-AS1, PTPN4, AC073257.2, NIFK, ERCC3,
AC068282.1, IWS1, POLR2D, ENSG00000204399, RN7SKP154, UBXN4, ENSG00000229143, ORC4, MBD5, ENSG00000228236, FMNL2, AC012501.2, ENSG00000228837, LINC01876, DAPL1, WDSUB1, PLA2R1, TBR1, GRB14, ABCB11, METTL5, RNU6-1006P, DYNC1I2, HAGLR, PRKRA,
AC012500.1, RN7SL267P, DUSP19, ZC3H15, ANKRD44-IT1, RFTN2, NDUFB3, HYCC2, CASP8, ENSG00000289698, NBEAL1, MAP2, AC072062.1, DIRC3, CATIP, CATIP-AS2, AC021016.3, KCNE4, SCARNA6, LOC101927896, ACKR3, MIR6811, ESPNL, AC145625.1, ANO7,
SRXN1, FKBP1A, ENSG00000274322, MIR6869, PCNA, HSPBAP1P1, MKKS, BTBD3, DSTN, LOC105372558, CST3, ENSG00000279322, KIF3B, ENSG00000287850, ENSG00000204183, KIAA1755, ENSG00000285144, LOC149684, ENSG00000229976, ENSG00000237555, LINC01716, OGFR, OGFR-AS1, RBMX2P1, ENSG00000174680,
ENSG00000289927, DIP2A-IT1, HDHD5, HDHD5-AS1, DGCR8, RNU6-1128P, RN7SL20P, YWHAH-AS1, RTCB, SACK1F, PHF5A, SMDT1, ENSG00000182257, AL121672.3, ENSG00000241990, CERK, AL034546.1, PANX2, RPL23AP82, ENSG00000272410, ENSG00000287964, TSEN2, KLHL25P1, SNORA6, ZNF621,
TCAIM, AC104187.1, SACM1L, ENSG00000164053, AC134772.1, MIRLET7G, ACTR8, ENSG00000240708, RPS8P5, CEP15, SYNPR, ROBO1, DIMT1P1, USF3, AC093010.2, LINC03051, LINC02035, ENSG00000239523, UMPS, ENSG00000288713, SEC61A1, WWTR1-AS1, ERICH6, ERICH6-AS1, LINC00880,
MLF1, MLF1-DT, LRRC31, TNIK, ENSG00000279673, RPL8P4, RNU4-91P, ZMAT3, SOX2, ENSG00000289435, SENP2, DNAJB11, TBCCD1, HRGP1, KNG1, SNORA4, RPL39L, TMEM207, GMNC, ZDHHC1P1, RNU6-42P, DLG1, SLC49A3, FGFR3, RGS12,
STX18, MRFAP1, RNA5SP152, CLNK, RAB28, C1QTNF7, ZBED11, PROM1, LAP3, SLIT2, ENSG00000289849, AC098680.2, FAM114A1, MIR574, PDS5A, LIMCH1, LOC124900886, FRYL, LOC100419861, RASL11B, LNX1-AS2, AC110611.1, LOC105377261, UGT2B11, ALB,
ODAPH, FAM47E, FAM47E-STBD1, AC034139.1, CXCL13, ENSG00000248926, ENSG00000249307, HERC5, PDLIM5, RAP1GDS1, ENSG00000214559, ENSG00000289532, ENSG00000249055, EIF4E, AC004069.1, HADH, CAMK2D, ANKRD50, INTU, PABPC4L, AC107463.1, AC131956.2, AC107220.1, ANAPC10, ABCE1,
ENSG00000285713, TTC29, LRBA, LRBA-AS1, AC112242.2, FGG, PDGFC, ENSG00000250622, GLRB, ENSG00000249955, AC093849.1, RNA5SP173, ENSG00000250292, AC099343.4, AC122719.3, LOC124900945, ENSG00000248693, RNU6-1079P, AMACR, ENSG00000289791, PRLR, ENSG00000270513, ENSG00000261604, EMB, CSPG4BP,
AC112198.3, GPBP1, PART1, TAF9, ENSG00000249157, ENSG00000277188, ENSG00000278237, TBCA, AC008885.2, LYSMD3, RNU4-90P, FER, STARD4, NREP, MCC, YTHDC2, LINC02148, LINC02201, LINC02240, C5orf63, ENSG00000279446, AC010424.3, RNU6-456P, SEC24A, LOC107986453,
SMAD5-AS1, IK, NDUFA2, MIR3655, PCDHGA1, PCDHGA2, ENSG00000285366, NR3C1, SPINK9, HTR4, ENSG00000248696, ENSG00000253852, DCTN4, CLMAT3, ENSG00000253630, UBLCP1, ENSG00000288764, ENSG00000223908, ATP10B, AC011363.1, ENSG00000253978, LCP2, ENSG00000253348, ENSG00000253428, CPEB4,
FAM193B, ENSG00000272459, ENSG00000249129, NHP2, ENSG00000289726, AL033381.2, ENSG00000289842, CDYL, AL031123.5, ENSG00000203498, LINC02522, HIVEP1, RN7SKP293, AL008729.2, JARID2, ENSG00000219314, KIF13A, AL031775.1, ENSG00000291336, H2AC6, ENSG00000283064, BTN2A1, ZNF184, AL021918.5, H4C12,
H2BC15, H2AC15, ZKSCAN8, ENSG00000290051, RNF39, DDX39B, SNORD84, MSH5, MSH5-SAPCD1, SNHG32, AGPAT1, PSMB8-AS1, PSMB8, PSMB9, CDKN1A, KLC4, GTPBP2, RAB23, ENSG00000219575, RNU6-1016P, PHIP, PGM3, LINC02535, ENSG00000213204, CFAP206,
RN7SL336P, ENSG00000233797, TSTD3P, HACE1, CCDC162P, CD164, REV3L, TRAF3IP2-AS1, CCN6, TRAPPC3L, GOPC, ENSG00000289372, NCOA7-AS1, LAMA2, MED23, AL121970.1, NDUFS5P1, ENSG00000237499, LOC124900217, ENSG00000272446, FBXO30, EPM2A-DT, ENSG00000273997, ENSG00000216621, ENSG00000213087,
DCPH1, MTRF1L, RGS17, LOC102724087, AL590286.2, RPS6KA2, PMS2, THSD7A, CRPPA-AS1, SOSTDC1, HDAC9, AC003986.3, SNX10, HOTAIRM1, CHN2, ENSG00000231952, RP9, AC004837.2, AC005160.1, ENSG00000290065, AC073325.1, LOC730338, SUN3, UPP1, COBL,
ZNF713, LINC03011, ENSG00000226230, LINC03017, GNGT1, MIR3609, GJC3, AC004522.3, TAF6, CNPY4, TRAPPC14, ARMC10, ENSG00000225329, AC004917.1, DUS4L, COG5, DUS4L-BCAP29, BCAP29, LRRN3, MIR3666, RNA5SP242, RNA5SP243, TNPO3, TPI1P2, ENSG00000286722,
LOC124900236, CHCHD3, RNU6-92P, AKR1B10, AKR1B15, AC083870.1, TRBV19, ZNF777, ABCB8, SMARCD3, AC006357.1, ENSG00000279852, ERI1, LONRF1, MRPL49P2, PDGFRL, ENSG00000253125, ADAM7-AS2, ENSG00000253832, MTND2P32, ENSG00000219491, AC124067.4, ENSG00000233170, AP006545.3, TACC1,
POLB, AC090739.1, AC013701.2, ENSG00000253380, AC022034.3, LYPLA1, MRPL15, LOC105375851, CYP7A1, SDCBP, C8orf44, RPS20P20, AC062004.1, LINC01607, RN7SL107P, LRRCC1, CPNE3, AC022695.3, RAD54B, ESRP1, AC018442.2, LOC124901990, PABPC1, AZIN1, ENSG00000266289,
RNU6-1011P, ANGPT1, HAS2, FBXO32, NSMCE2, LINC02964, CCAT2, ENSG00000243402, TMEM71, PLEC, AL354977.1, ENSG00000233367, GLDC, TEK, RPL36AP34, AQP3, MYO5BP2, CEMIP2, C9orf57, AL451127.2, TRPM6, FRMD3, FBP2P1, LINC01508, MIR4670,
TRIM14, ENSG00000277465, ABCA1, AL359182.1, KLF4, RPL36AP35, MIR32, PALM2AKAP2, RPL32P22, INIP, RNF183, ASTN2-AS1, CUTALP, GOLGA1, LRSAM1, BBLN, MIR548AW, CACFD1, SNORA17B, ENSG00000273066, BX255925.4, RNU6-504P, HUWE1, MAGED2, PFKFB1,
MAGEH1, MIR4536-2, MIR4536-1, YIPF6, ENSG00000289038, AL158141.1, ABCB7, RTL3, TIMM8A, AMMECR1, WDR44, IL13RA1, MCTS1, ENSG00000179101, LINC02243, HCFC1, IKBKG, TMSB4Y, ENSG00000290853, MTND2P28, MTND1P23, MRPL20, SSU72, SSU72-AS1, C1orf174,
LINC01134, PLEKHG5, Z98884.2, UTS2, CTNNBIP1-AS1, EXOSC10, ENSG00000230337, RNU5E-1, AL021155.5, PRDM2, CPLANE2, NECAP2, RNU1-1, AL137798.1, RNU1-5P, BX284668.6, ENSG00000290122, ALDH4A1, MICOS10, ENSG00000226664, ECE1, ENSG00000283234, LINC01635, C1QB, AL512444.1,
NIPAL3, ENSG00000261349, TRIM63, CATSPER4, STX12, EYA3, AL360012.1, RNU11, GMEB1, PTPRU, COL16A1, EVA1B, INPP5B, SMAP2, HIVEP3, ERMAP, AL139289.3, ERI3, HPDL, MOB3C, CYP4A11, RNU6-877P, ENSG00000230604, JUN, HSD52,
LINC01748, TM2D1, MIR6068, PDE4B, SGIP1, MIER1, SERBP1, SRSF11, NEGR1-IT1, ACADM, RNU6-161P, ENSG00000237552, LOC101927434, ENSG00000242598, RPF1, AC092807.3, SH3GLB1, TLCD4-RWDD3, ENSG00000230434, DPYD, LOC124904580, AGL, CLCC1, LOC101928718, SLC16A1,
ENSG00000236480, NRAS, AL358072.1, REG4, RNVU1-4, VPS45, AL590133.1, PI4KB, RIIAD1, S100A1, S100A13, CRTC2, JTB-DT, RNU6-239P, AQP10, UBE2Q1, ADAR, CFAP45, MIR4259, ENSG00000287040, COPA, NCSTN, B4GALT3, NDUFS2, RGS5,
CREG1, ENSG00000232959, KIFAP3, MIR199A2, CACYBP, SCARNA3, RNU2-12P, ENSG00000227141, AL390718.1, STX6, LINC00272, RGS8, NMNAT2, ENSG00000238061, TPR, UCHL5, LHX9, ENSG00000229989, ENSG00000233410, PPFIA4, FCAMR, C1orf116, ENSG00000203709, ENSG00000289071, GPATCH2,
SPATA17, LINC02869, DNAH14, ENSG00000270598, ENSG00000234478, MIXL1, ENSG00000288674, AL353052.2, AL122008.1, LINC01354, ENSG00000288760, AL160408.2, SNORA14B, ARID4B, GGPS1, ENSG00000226014, KMO, PLD5, RNU6-947P, SMYD3-AS1, LOC100420880, ENSG00000288755, ENSG00000233117, ENSG00000287023, LOC105376380,
ITIH2, AC067747.1, LINC02643, ENSG00000289528, AL158211.2, AL158211.4, ARHGAP21, ENSG00000228667, ABI1, HMGB1P7, LINC02658, AC245041.2, AL731537.2, CISD1, RPS3AP38, RUFY2, ENSG00000221184, SUPV3L1, COL13A1, UNC5B, UNC5B-AS1, DDIT4, DDIT4-AS1, P4HA1, AL512656.1,
AL731568.1, AL132656.2, AL512662.2, ACTA2, CH25H, KIF20B, AL157400.3, ENSG00000274691, NANOGP6, LDB1, PSD, LINC02624, SMNDC1, TECTB, LINC02930, IKZF5, DHX32, BET1L, SIRT3, ENSG00000289568, IFITM3, TMEM80, ENSG00000289468, OR52A5, TRIM6,
AC022762.1, HPX, ENSG00000291143, LOC124902629, LOC124900312, C11orf58, HPS5, DCDC1, IMMP1L, ENSG00000270491, ENSG00000242729, AC068205.1, TP53I11, LOC124900314, AP000781.1, OR5B21, ENSG00000289621, GLYATL1, OR5A2, TMEM138, SLC3A2, SLC22A9, ENSG00000279243, AP000769.2, SNX32,
CFL1, B4GAT1-DT, CARNS1, ENPP7P7, MIR3165, PLEKHB1, ENSG00000199975, C2CD3, PPME1, TSKU, ENSG00000280307, LINC02756, ENSG00000280379, ENSG00000233737, SMCO4, MED17, VSTM5, KDM4F, AP000779.1, ENSG00000270449, ENSG00000254569, HOATZ, ENSG00000254450, CFAP68, ENSG00000258529,
AP002755.1, FXYD6-FXYD2, ARCN1, HYOU1-AS1, MIR100, GRAMD1B, OR10D3, AP001804.1, AP001893.3, LINC02730, CCDC77, AC005906.2, RN7SL391P, ENO2, RNU7-1, ENSG00000290484, RNU6-275P, M6PR, A2M, ENSG00000256720, AC134349.1, AC008115.2, APOLD1, RNA5SP353, RERG,
AC073651.1, EEF1A1P4, ENSG00000283582, IRAG2, RASSF8, ENSG00000290042, ENSG00000257599, RNU6-1069P, RESF1, ALG10B, LINC01779, ENSG00000257680, CNTN1, COL2A1, WNT1, TUBA1A, AC068987.2, NR4A1, SOAT2, RARG, PRR13, ENSG00000257379, LOC124902940, PA2G4, RDH16,
LOC124902947, ENSG00000240027, RPL36AP41, TBK1, ENSG00000288665, RAP1B, ENSG00000289173, MIR3913-1, MIR3913-2, RAB3IP-DT, ENSG00000258064, ATXN7L3B, KRR1, LNCOG, ENSG00000258090, E2F7, ENSG00000258048, METTL25, CCDC59, MGAT4C, ENSG00000279939, AC009522.1, ENSG00000258290, AC084365.1, ENSG00000274647,
FAM149DP, RN7SKP11, RMST, ENSG00000251844, ANKS1B, RN7SL176P, RPL9P24, AC084364.3, AC078874.1, ENSG00000289387, AC079174.1, RNU7-94P, RNA5SP371, ENSG00000256262, LOC124903099, PPTC7, ENSG00000279925, MAPKAPK5, MAPKAPK5-AS1, ENSG00000292259, LINC00173, FBXO21, AC131159.1, AC069234.1, SPPL3,
ENSG00000286493, MORN3, CCDC92, ENSG00000280364, ENSG00000279700, LINC00566, AL159978.1, AL160035.1, ENSG00000232162, PAN3, ENSG00000261485, MTUS2, RNU6-64P, ENSG00000237879, ANKRD26P4, ENSG00000226968, MAB21L1, ENSG00000274317, ENSG00000229473, ENSG00000237263, ENSG00000271216, SMIM2-AS1, TSC22D1, LOC105370185, ENSG00000205105,
MED4-AS1, DIAPH3-AS1, PCDH20, ENSG00000279754, RIOK3P1, ENSG00000261553, CCT5P2, ENSG00000281721, ENSG00000228074, SLITRK5, MIR4500HG, LINC00397, ENSG00000289878, UBAC2, UBAC2-AS1, ASNSP3, NALCN, TNFSF13B, COL4A2-AS1, ENSG00000290808, TOX4, RAB2B, TRD-AS1, TRDV3, TRAJ57,
TRAJ56, ENSG00000270618, NOVA1, AL133372.2, DTD2, AL352984.1, ENSG00000151327, PSMA6, MBIP, AL392023.2, FBXO33, LOC100533628, AL591767.1, ATL1, AL133485.3, FRMD6, TXNDC16, ERO1A, AL139317.3, MIR5580, AL359792.1, AL355834.2, TOMM20L, ENSG00000258658, JKAMP,
MNAT1, TRMT5, SLC38A6, HIF1A, EIF1AXP2, ENSG00000258796, PALS1, EIF2S1, RDH11, RN7SL369P, AL133370.1, AL133313.1, SIPA1L1-AS1, AC004828.1, DCAF4, ENSG00000252839, ENSG00000258376, RNU6-240P, PTGR2, TMED10, AF111169.3, EFCAB11, ENSG00000259053, FBLN5, UNC79,
SERPINA11, RPL3P4, ENSG00000234648, CCNK, SETD3, ENSG00000271198, SNORD114-7, SNORD114-13, SNORD114-12, MIR323B, VESTAR, TEX22, ELMO2P1, PDCD6IPP2, AC116158.2, ENSG00000278621, GPR176-DT, CCDC9B, TTBK2, TP53BP1, SLC12A1, CTXN2, COPS2, ENSG00000259467, RNA5SP394,
ENSG00000259773, AC073964.1, AC020891.1, ENSG00000260618, AC068726.1, TEX9, AC084782.3, CGNL1, AC090515.5, RNU6-212P, ENSG00000259238, AC009654.1, MIR190A, AC079328.2, CSNK1G1, SLC51B, PDCD7, ENSG00000242634, CORO2B, RNU6-745P, UACA, AC009269.4, THAP10, LRRC49, SENP8,
LOXL1-AS1, AC090826.2, FAM219B, TMEM266, LOC105370906, AC090260.1, ENSG00000288592, ENSG00000259315, ENSG00000259441, AC087284.1, CRTC3, CRAT37, RGMA, ENSG00000285700, LINC02351, AC015712.1, GCAWKR, ENSG00000279970, ENSG00000289271, FBXL16, AC106820.4, OR1F1, LINC00921, ENSG00000290183, TRIDDENT,
AC005736.2, C16orf89, NPIPB2, LOC124900383, ENSG00000259899, ERCC4, LYRM1, ANKS4B, RNU6-196P, RNU6-1005P, GGA2, RNY1P10, CLN3, ENSG00000261832, ENSG00000284685, KCTD13, SRCAP, SRCAP-AS1, ENSG00000260782, AC106742.1, MT1F, ENSG00000246898, TMED6, ENSG00000259900, ENSG00000261774,
ENSG00000260797, MON1B, VN2R10P, WWOX, AC092130.1, ENSG00000260213, ENSG00000280044, FENDRR, ZNF778, SLC43A2, RILP, ANKFY1, ZMYND15, CXCL16, ASGR2, TMEM256, ENSG00000262481, ENSG00000266824, ENSG00000179277, TOM1L2, EPN2, MAPK7, RPL17P43, ALDH3A2, NOS2,
TLCD1, AC010761.6, ERAL1, RPL9P30, AC005899.3, CCL3-AS1, MRPL45, CISD3, ENSG00000279775, KRTAP1-4, KRTAP2-3, ENSG00000251439, EIF1, COASY, AC100793.4, MIR2117HG, MIR2117, AC005180.2, ENSG00000267446, HOXB7, KAT7, AC106858.1, SCPEP1, CUEDC1, SKA2,
MED13, ENSG00000270324, SNORD104, SNHG25, SNORA50C, ENSG00000281311, RN7SL735P, AC006947.1, ABCA8, MTNAP1, OTOP3, NUP85, ERLN, UNK, MIR4738, SPHK1, UBE2O, CYGB, AC015802.5, LOC105371899, ENSG00000280122, ENSG00000267355, TIMP2, C1QTNF1, BAHCC1,
AC129510.2, HEXD, FOXK2, LOC124900407, RNU6-349P, ENSG00000266441, TWSG1, AP001033.3, RNA5SP450, AP005271.1, ENSG00000267733, AP005482.2, MIR133A1, ENSG00000266184, CHST9, ENSG00000279354, ENSG00000277907, C18orf32, AC100778.3, MIR1539, MIR4320, WDR7, LINC03110, LOC105372146, AC016229.1,
AC090213.1, CCBE1, ENSG00000279221, ATP9B, SHC2, ENSG00000267736, REXO1, SGTA, ZNF57, FZR1, ZFR2, TIPE1, NRTN, FUT5, AC022146.2, ZNF121, ENSG00000291231, PDE4A, CDKN2D, ZNF833P, ZNF844, DHPS, ENSG00000285589, ENSG00000279044, TRMT1,
GTPBP3, ENSG00000288837, ZNF737, ENSG00000279404, BNIP3P8, ENSG00000275201, ENSG00000267599, ALKBH6, ENSG00000248101, LOC101927572, ZNF146, ZNF565, ZNF420, AC010632.1, DYRK1B, AXL, EXOSC5, BCKDHA, PCAT19, MEGF8, RNU4-60P, ENSG00000236123, AC005392.3, TEX101, ERCC2,
DACT3, SULT2A1, AC008655.2, ZNF649, ZNF480, AC010320.3, ZNF331, ENSG00000267265, ZNF772, ENSG00000268163, ENSG00000268266, ZNF551, ENSG00000269026, ZNF8-ERVK3-1, ZNF8-DT, ZNF8, ZSCAN22, LOC105372480, RSAD2, KIDINS220, AC093904.1, LOC105373418, ENSG00000230952, LINC00570, LPIN1,
AC073062.1, ENSG00000227718, LINC01884, CIMIP2C, SLC35F6, FAM133EP, ENSG00000288553, ENSG00000230046, ENSG00000271443, SLC8A1, RN7SL531P, PRKCE, ENSG00000228481, LINC01820, MIR559, LOC105374593, RTN4, RNU6-433P, AC092155.1, AC017083.1, AC114802.1, MXD1, DYSF, SMYD5, DGUOK-AS1,
ENSG00000279201, TGOLN2, ENSG00000290110, RGPD2, MRPS5, STARD7, ENSG00000204685, ECRG4, MIR4435-2, XIAPP3, CLASP1, NIFK-AS1, ENSG00000286481, AC110926.2, PROC, SMIM39, LYPD1, ACMSD, MAP3K19, AC078851.1, KYNU, AC079584.1, LYPD6B, RND3, CACNB4,
ENSG00000270776, ENSG00000227682, ENSG00000225369, NOSTRIN, AC104088.3, ALDH7A1P2, HOXD1, MIR7704, HNRNPA3, AC079305.3, MIR4444-1, ENSG00000238082, MIR1258, PPP1R1C, INPP1, NEMP2-DT, STK17B, COQ10B, HSPD1, SATB2, MTND4P23, MTND4LP13, ENSG00000240761, ENSG00000204196, ENSG00000277502,
AC010731.2, ENSG00000229647, LINC01802, CRYGD, CPS1, AC079610.1, SPAG16, ENSG00000196096, ABCA12, XRCC5, TMBIM1, INHA, OBSL1, SCYGR5, PID1, RNU6-451P, ENSG00000283202, HJURP, RAMP1, DUSP28, CAPN10, CAPN10-DT, AC005104.1, RAD21L1, AL136531.1,
TGM3, UBOX5, FASTKD5, TMEM230, AL354824.1, SNAP25, SNAP25-AS1, SLX4IP, SEC23B, ENSG00000278410, NXT1, ENSG00000234832, CST5, HM13, MIR3193, FOXS1, NECAB3, AL121906.1, ENSG00000231034, MTCL2, SNHG11, AL023803.2, GTSF1L, RNU6-639P, ENSG00000168746,
NCOA5, KCNB1, PEDS1-UBE2V1, RN7SL672P, RNU6-347P, MC3R, RBM38, ENSG00000222439, PCMTD2, LOC105372738, USP25, AP001172.2, ATP5PF, IFNAR2, IFNAR2-IL10RB, CLDN14, ENSG00000223741, LCA5L, AP001619.1, MCM3AP, YBEY, ENSG00000230982, AC006946.2, SLC25A18, TANGO2,
SNAP29, PI4KA, IGLVV-66, IGLVI-42, IGLV3-21, XBP1, Z93930.3, Z93930.2, RNU6-810P, AC004542.2, ENSG00000233733, TMPRSS6, LOC100506271, CDC42EP1, GCAT, ADSL, RANGAP1, ENSG00000184068, CYP2D6, TSPO, PARVG, LINC01589, Z97192.1, ENSG00000289947, ENSG00000275981,
RAD18, PRRT3, MKRN2, FGD5-AS1, ENSG00000249786, LRRC3B, OSBPL10-AS1, ARPP21-AS1, ZNF852, RN7SL870P, ENSG00000289043, QARS1, USP4, NICN1, ENSG00000283189, RNU6ATAC29P, ENSG00000271137, ENSG00000174840, AC092418.2, FLNB, MTCO3P47, PDZRN3, AC117462.1, RPL32P7, CEP97,
ENSG00000242242, AC117509.1, TAGLN3, CD200R1L, NAA50, ENSG00000243276, IGSF11, TMEM39A, ADPRH, BTNL12P, STXBP5L, ENSG00000229048, ACAD9, ACAD9-DT, PSMC2P1, UBA5, SLCO2A1, LOC102724019, RNU6-1284P, RPL23AP40, LINC02032, AC092958.4, HLTF, HLTF-AS1, AC093001.2,
ENSG00000239351, LOC102724289, AC104411.1, KRT18P34, RNU2-31P, SCHIP1, BCHE, AC078795.1, AC061708.1, AC104640.1, RNU6-681P, LOC124900560, AC007823.1, AC007620.2, ENSG00000241098, ALG3, EEF1AKMT4, EEF1AKMT4-ECE2, MIR548AQ, ADIPOQ, MASP1, LPP, MIR28, ENSG00000232873, XXYLT1-AS2,
RN7SL36P, ENSG00000229325, AC016949.1, ENSG00000233487, ENSG00000251535, ZNF141, AC079140.6, SLC26A1, RNF212-DT, NSG1, STX18-AS1, JAKMIP1, C4orf50, JAKMIP1-DT, AC025539.1, ENSG00000288606, QDPR, ENSG00000279379, ENSG00000250039, AC104662.1, LINC00682, COMMD8, LOC107986277, LNX1, LOC101927237,
UBA6, UBA6-DT, TMPRSS11D, ENSG00000249956, AREG, TMEM150C, ENSG00000274154, GPRIN3, ADH4, ADH1B, AC018797.3, ARHGEF38, ENSG00000250522, ENSG00000248778, ENSG00000213522, ENSG00000248785, ENSG00000230671, SYNPO2, ENSG00000250938, HSPA4L, LINC00613, LINC02172, ENSG00000201533, ENSG00000178458, NOAZFP,
INPP4B, GAB1, LOC100419356, MIR7849, MIR4799, AC080078.2, LINC02433, TMEM144, TRIM60, MIR578, CLCN3, ENSG00000249084, CENPU, SNX25, ROPN1L, ENSG00000250600, RPS23P5, ANKH, ENSG00000272057, ENSG00000250247, FBXL7, CDH18, TRPC6P9, NPR3, EGFLAM-AS1,
EGFLAM-AS5, AC093277.1, PRKAA1, ENSG00000288911, ANXA2R, TMEM267, C5orf34, AC114956.1, ARL15, ENSG00000288957, ESM1, CDC20B, MIR449C, DDX4, ENSG00000275634, LINC03123, RN7SKP157, DIMT1, SGTB, LINC02997, AC024581.1, SLC30A5, MIR4803, MIR4804, LOC101060067,
LINC01386, IQGAP2, F2RL2, S100Z, ZBED3-AS1, AP3B1, ZFYVE16, ENSG00000289317, ZCCHC9, CKMT2-AS1, COX7C, ENSG00000289008, AC123595.2, NR2F1-AS1, ENSG00000225165, ENSG00000250362, AC008906.1, AC099487.1, PPIP5K2, PDZPH1P, ENSG00000289260, RACK1P1, LOC285638, EPB41L4A, RN7SKP89,
LOC105379130, PHAX, CCDC192, KIF3A, ENSG00000280104, AC005355.1, AC113382.2, SNORA74D, PCDHA11, PCDHB7, PCDHB8, ENSG00000279472, MIR5197, PPP2R2B, AC114939.1, ENSG00000254333, SYNPO, MFAP3, FAM114A2, RPL21P57, ENSG00000270560, SOX30, C5orf52, AC008703.1, ENSG00000289702,
LINC02995, UNC5A, ENSG00000248996, ZFP2, LINC02521, LINC01600, RNA5SP201, LOC100507336, FARS2-AS1, ENSG00000274212, MBOAT1, AL031767.1, LOC105374974, ENSG00000288851, AL133268.4, H2BC2P, H2AC2P, SLC17A2, H3C3, H2BC16P, H2AC16, SCAND3-AS1, LINC01623, HCG27, AL662844.4,
CSNK2B, GPANK1, SNORD48, SLC44A4, EHMT2-AS1, ENSG00000244255, CFB, TAPBP, ATP6V1FP1, LHFPL5, PGC, TRERF1, ENSG00000231113, POLR1C, ENSG00000231881, MEP1A, TIAL1P1, LOC730101, GSTA5, GSTA4, FBXO9, KILH, TINAG, KIAA1586, LOC124900229,
LOC124901508, LINC00472, COX7A2, RNU6-84P, LOC124900219, ENSG00000219702, RWDD2A, CEP162, RN7SL183P, EPHA7, ENSG00000289081, UFL1, COQ3, RPL21P65, ENSG00000272476, Z95118.2, ENSG00000213150, AL008730.1, Z97989.1, ENSG00000225580, LINC02541, ENSG00000289925, DSE, CALHM5, KPNA5,
ENSG00000216316, AL512283.3, RNF217-AS1, AL583803.1, ARG1, SGK1, HBS1L, LOC124901405, AHI1-DT, ENSG00000230533, ABRACL, VTA1, NMBR, PHACTR2, STX11, RNA5SP222, STXBP5-AS1, AL445123.2, FABP12P1, NUP43, RMND1, CCDC170, SYNE1, AL109933.5, RN7SL366P,
ENSG00000288829, ELFN1-AS1, AIMP2, ENSG00000222974, AC073333.1, MACC1-OT1, LOC101927769, GPNMB, TRA2A, FAM221A, ENSG00000288962, ENSG00000274396, ENSG00000274864, ENSG00000276771, ENSG00000277694, HOXA-AS3, HOXA7, GGCT, ENSG00000251999, FKBP9, RN7SL505P, POU6F2-AS1, PSMA2, MRPL32, ENSG00000256646,
MIR4657, ENSG00000224547, AC023669.2, ENSG00000225507, DDC, BNIP3P11, GTF2IP14, LOC105375341, BAZ1B, RHBDD2, GNAI1, LOC101927269, SEMA3C, ENSG00000289996, AC002064.2, CLDN12, ENSG00000273299, SAMD9, SAMD9L, VPS50, TECPR1, SMURF1, CYP3A51P, AZGP1, AC004522.4,
CUX1, ENSG00000238324, FBXL13, ORC5, RNU6-1322P, RINT1, CDHR3, ENSG00000279043, ENSG00000180019, ENSG00000278894, TES, ENSG00000279086, ENSG00000243243, CAV2, ST7-OT4, ENSG00000273571, RNU6-11P, GRM8-AS1, HILPDA, HILPDA-AS1, ENSG00000273184, CALU, RN7SL81P, FLNC, AC007938.1,
LINC00513, PLXNA4, MIR6133, AC009276.1, CNOT4, AC073878.2, WEE2-AS1, SLC16A1P1, GHET1, ENSG00000288997, AC005486.1, NUB1, ENSG00000240132, GALNT11, DPP6, ENSG00000214106, AC093726.1, ENSG00000278998, SHH, RNF32, RNF32-DT, ENSG00000243479, DEFB1, DEFA4, LOC105379230,
SLC18A1, AC015468.3, NUDT18, HR, LOXL2-AS1, ADAMDEC1, KCTD9, CDCA2, CLU, KIF13B, LINC02209, MIR3148, AP006545.2, ANK1, AC027702.1, LOC124900271, DKK4, VDAC3, ENSG00000254131, RNU6ATAC32P, LINC01602, LOC124900267, YTHDF3, ENSG00000270673, LINC00251,
LINC01299, RDH10-AS1, RPS3AP32, AC013509.1, LOC124902076, LOC105375924, ENSG00000254014, RBIS, WWP1, WWP1-AS1, FLJ46284, RGS22, AP001330.4, ENSG00000253633, LOC101927245, AC022360.2, MIR2053, LINC02855, MRPS36P3, ANXA13, CASC8, MIR1204, AF228727.1, TG, LOC101927798,
LOC101927822, ENSG00000289405, DENND3, PYCR3, SACK1H, IQANK1, RNU6-1327P, DMRT1, AL354977.2, CDC37L1, CDC37L1-DT, RPL23AP57, AL354707.1, AL161449.2, NFIB, CDCA4P1, CER1, RPL7P33, CNTLN, RPL7AP48, CDKN2A, AL353746.1, CHMP5, BAG1, HRCT1,
ENSG00000187988, TMC1, AL353743.2, KIF27P2, ENSG00000238110, AL583839.1, AL353768.2, ERCC6L2-AS1, ERCC6L2, ENSG00000228957, TRMO, HEMGN, ENSG00000255145, MSANTD3, CAVIN4, FRRS1L, TXN, RNY4P18, PTGR1, ENSG00000230185, AL138895.1, TNC, AL157829.1, NDUFA8, MORN5,
PPP6C, AL360268.1, MIR199B, MIR3154, URM1, ENSG00000291303, WDR5, DIPK1B, STS, MIR4767, AC003685.1, TMSB4X, RPL35AP37, PIGA, ENSG00000201592, ENSG00000201882, AL807740.1, ENSG00000289472, RNU1-142P, TAB3, AL592164.1, ENSG00000235685, RNU6-1321P, FAAH2, SNX12,
RPS4X, JPX, ENSG00000274430, ENSG00000276784, ENSG00000223650, RN7SL648P, APOOL, KLHL4, DIAPH2-AS1, MTND2P2, MTND1P32, CNEP1R1P1, MIR3978, LHFPL1, LONRF3, NKRF, ENSG00000289864, ENSG00000241418, LINC00632, SPRY3, TMLHE, ENSG00000237701, DPPA2P1, ISG15, AL139287.1,
TMEM52, UBE4B, ENSG00000276470, ENSG00000237301, UBR4, ENSG00000270728, CAPZB, MIR6084, SH2D5, AL663074.1, ALPL, RAP1GAP, ENSG00000259984, KDF1, FGR, ENSG00000214812, SRSF4, MECR, SNRNP40, AL354919.2, TXLNA, CCDC28B, ZMYM1, CLSPN, TMCO2,
CFAP144, UROD, HECTD3, ENSG00000290466, SPATA6, AGBL4-AS1, ENSG00000233664, DIO1, ENSG00000237453, PLPP3, LINC01739, AL162400.3, MIR4794, LEPROT, ENSG00000248458, IL23R, GADD45A, LRRC40, SNORD45C, LOC100421400, ENSG00000233099, USP33, RNA5SP22, AL353651.1, ENSG00000277670,
AL035706.1, ENSG00000229486, DDAH1, CCN1, LOC105378842, GBP4, AC099063.4, ENSG00000223787, EVI5, UBE2WP1, AC104453.1, ENSG00000224685, AC093157.2, SOD2P1, VAV3, RPL7L1P21, AKNAD1, TAF13, AL158847.1, LOC124900436, RBM15, RBM15-AS1, DDX20, LRIG2, LRIG2-DT,
RN7SL420P, SLC22A15, IGSF3, AL359915.1, LINC01780, ENSG00000287978, LOC124904634, ENSG00000206828, LINC00869, RFX5, RFX5-AS1, PSMB4, CRCT1, S100A16, NPR1, JTB, RN7SL431P, UBAP2L, RNU6-121P, SLC50A1, GON4L, LOC105371729, SEMA4A, AL138900.1, ENSG00000286151,
LINC01704, ENSG00000224943, CRPP1, LOC124900450, ENSG00000289141, UHMK1, AL596325.2, DDR2, ENSG00000228289, AL451074.5, AL358115.1, ADCY10, ANKRD36BP1, BLZF1, NME7, SELL, GORAB-AS1, AL031599.1, Z97198.1, SERPINC1, TNR, RASAL2, ANGPTL1, RGL1, LOC100129573,
RNU7-183P, LINC01350, LINC01036, AL357793.2, RPL23AP22, CFHR4, DENND1B, ENSG00000287989, RNU6-609P, PKP1, UBE2T, PPP1R12B, FMOD, AL592146.2, AL137789.2, ENSG00000231648, BPNT2P1, TRAF5, PROX1-AS1, USH2A-AS2, USH2A, LYPLAL1, LYPLAL1-DT, ENSG00000228536, MTARC1,
ENSG00000286231, ENSG00000221571, LOC124900455, LOC105372937, ENSG00000238042, DEGS1, LBR, SRP9, LIN9, CDC42BPA, ENSG00000229840, LINC02815, RNA5SP78, LINC01682, AL732292.2, AL359259.1, MIR4428, RNU5F-8P, AL359764.3, ENSG00000226750, BX323046.2, HNRNPU, ENSG00000233021, ENSG00000291045, ENSG00000240180,
LOC105376387, CUBN, MALRD1, MSRB2, ENSG00000286924, LINC01516, WAC, RPL21P93, SVIL, ENSG00000288874, JCAD, AL353796.1, ENSG00000213778, SPTLC1P1, CCDC7, ENSG00000286409, CUL2, ZNF485, CAP1P2, OR6D1P, AC016396.1, ENSG00000254271, NRBF2, AC022387.2, LOC124902439
